TSC1-TSC2 complex binding
Drosophila melanogaster, Gene Ontology annotations

Binding to a TSC1-TSC2 complex.

Identifier: GO:0062078
Synonyms: tuberin sclerosis complex binding; tuberin-hamartin complex binding
Parent terms: is a protein-containing complex binding
Aspect: molecular function
Evidence codes: IBA biological aspect of ancestor; IPI physical interaction

Genes annotated directly (1):
- TBC1d7 (TBC1 domain family member 7): enables, IPI with FB:FBgn0290397 PMID:29187524; IBA
